Organism: Arabidopsis thaliana
Source: miEAA, GO Annotations indirect mature

microRNAs (2):
ath-miR396a-5p, ath-miR396b-5p

microRNA set: response to red light (GO:0010114)
